Transcription factor: ZNF3 (zinc finger protein 3)
Species: Homo sapiens
Database: ChEA3, ARCHS4 co-expression library
Content: the 300 genes whose expression follows the factor's most closely across public RNA-seq samples

Co-expressed genes (300):
CCT5P2, TEX13B, SAP18P2, BOLA2B, RPS28P7, RPL36AP13, RPL7AP33, NACAP8, RPSAP73, RPL23AP93, EMC3-AS1, ELOCP18, RPL10AP5, MTND1P23, NDUFS5P3, RPL36AP29, RPL23AP65, RPS12, RPS4XP7, RPS4XP1, SF3B5, RPL36AP43, HES4, CHCHD2P8, RPS12P27,
NACA3P, RPS6P16, DNPH1, RPL13AP5, RPS8P10, SLC25A6P5, NDUFB10, PKIB, PDCD5P2, GINS3, RPS4XP9, MRPL23, RPL36AP48, TTLL10, RPL23AP17, RPL36A, RPS8, POP7, RPSAP54, MZT2A, UQCC5, RPS21, ATP5ME, PUS10, RPS12P5,
MRPS24, RPS15, SNRPFP1, RPSAP5, GADD45GIP1, NDUFB11, NACAP5, RPS21P4, RPL36AP51, GAL, KRT18P53, FANCD2OS, UQCRH, NDUFAB1, TIMM13, COX5B, RPS10P2, RPL3P4, RPS7, FAM8A3P, RPL5P8, MRPL21, ATP5F1EP2, PDCD5, SRM,
RPL38, RPL23, MT1XP1, MND1, ATP5IF1, CHCHD10, BOLA3, RPL36AP26, EMC6, GTF2H2, RPL12P27, NDUFA11, COPRS, SAC3D1, MRPL52, LRIT3, RPL37P23, SNRPF, SNRPA1, PIN4, ISL2, RPS7P13, FAU, SMCO2, RPS26P56,
COA6, MZT2B, RPL37A, RPS7P14, RPL23AP43, HSPB1P1, RPL15P20, NAA38, COPS9, SNRPA, MTRF1LP2, NDUFS5, DUT, FSCN3, RPS26P47, RPL23AP12, CENPM, HMGB1P26, RPL37P6, MT-CO3, CHCHD1, RPS4XP23, PUSL1, RPSAP59, NDUFS6,
DCTPP1, MRPS15, POLR2F, RPL36AP6, MT1P1, PSMC1P5, RPL36, RPS10P3, NACA, RPL32, MRPS34, BTF3P5, RPL32P34, RPL12P25, TIMM8B, HEBP2, DNAJC25-GNG10, RPSAP61, MT-ND1, TXNP1, RPL15P18, DDT, RPS7P8, HOXA11, RPL23AP19,
HOXC4, RPL35, RPL23AP74, KRTCAP2, TXNL4A, RPL15P21, GAR1, POLR2E, RPL17P41, RPS2, SNRPD3, MRPS2, PRDM13, RNASEH2C, RPS18P12, PET100, RPL23AP16, IMP3, HDDC2, ATF4P1, ATF4P2, RPS12P23, MRPL18, INO80E, HOXD13,
CMTM8, RPL23AP42, RPL6P25, RWDD1, NME2, MRPS21, NHP2, TRIP6, RPS4XP22, RPL13AP2, RPS20P24, TOMM7, CHCHD2, COX5A, RPL12P30, NDUFB4, ATP5PDP2, RPS13, NT5C3B, DNAJC19, PDCD2, TBCA, NABP2, RPL12P47, SOD1,
HSCB, RPL18, RPL7AP8, RPS18P13, TIMM8AP1, SERF1B, KLC3, BUB3, RPS4XP20, LSM4, RPL35AP4, MVB12A, MRPL57, KXD1, ESX1, ZMYND19, SNRPD1, RPS7P1, ELOCP3, RPL24P2, SMIM11B, SLC25A5P6, TOMM6, JTB, RPL37AP8,
RPL24P7, RPS18, TMUB1, RPL36AP53, PDCD5P1, NDUFA3, CTU1, RPL12P19, RPS4XP8, RPL7AP71, UQCR11, POLR3K, NDUFA7, CRYGD, ROMO1, RNF7, RPL5P29, ELOB, CILP2, RPS8P3, RPS10P16, EIF4A1P3, KRTAP4-1, MROH8, RPL23AP44,
DPH1, RPLP2, RPL7AP3, RPL31P49, TCP1P1, POLR2I, RPL23AP75, RPL15P1, RPS17, XRCC6P3, RPL10AP2, UBE2M, TMEM177, RPL13P6, TRMT112P6, AP2S1, MFSD2B, C1QBP, RPL17P25, RPL30P4, HSPE1P5, TPT1P12, INPP5B, TMEM52B, RPL14,
CNPY2, HOXA4, RPL7AP31, FAIM, TMEM256, CENPV, RPL6P30, TMEM200B, YIPF2, RPL5P22, H3P36, RPS6P20, RPRML, PPIAP33, RPS2P46, UQCRQ, NAA10, FOXD2, NDUFAF3, SNRPC, APRT, DPM3, ECI1, MPC1, PSMG3
